Organism: Homo sapiens
Source: Gene Ontology annotations
Aspect: biological process
Evidence codes: IEA electronic annotation; IMP mutant phenotype; ISS sequence or structural similarity

Genes annotated directly (7):
- STRA6 (signaling receptor and transporter of retinol STRA6): involved in, IMP PMID:17273977
- LDLR (low density lipoprotein receptor): involved in, IEA
- CHRD (chordin): involved in, IEA
- NRP1 (neuropilin 1): involved in, IEA; ISS PMID:23639442; ISS (occurs in heart) PMID:24401374
- ENG (endoglin): involved in, IEA; ISS PMID:8194490
- HOXA1 (homeobox A1): involved in, IMP PMID:16155570
- TGFBR2 (transforming growth factor beta receptor 2): involved in, IMP PMID:20101701

Genes annotated directly: involved in, ISS; IEA (4):
- SMAD7 (SMAD family member 7)
- ANGPTL3 (angiopoietin like 3)
- GJA5 (gap junction protein alpha 5)
- HES1 (hes family bHLH transcription factor 1)

Genes annotated directly: involved in, ISS (4):
NF1 TBX1 TGFBR1 VEGFA

Further genes annotated to more specific terms (31):
SOX4 FOXF1 FOLR1 EDNRA EDN1 TGFB2 LRP1 MYLK TBX2 ACVRL1 EFEMP2 NOTCH1 LRP2 MIR145 BMPR1A PROX1 RBPJ HPGD BMP4 TFAP2B PKD2 FOXH1 HEY2 ADAMTS9 DLL4
NOG COL3A1 PDGFRB JAG1 HEY1 MIR143

GO term: artery morphogenesis
The process in which the anatomical structures of arterial blood vessels are generated and organized. Arteries are blood vessels that transport blood from the heart to the body and its organs.
Identifier: GO:0048844
Synonyms: arterial morphogenesis; arteriogenesis
Parent terms: is a blood vessel morphogenesis; part of artery development
Child terms with annotated genes: aorta morphogenesis (25); coronary artery morphogenesis (6); pulmonary artery morphogenesis (4); renal artery morphogenesis (2); pharyngeal arch artery morphogenesis (8); ductus arteriosus closure (4)
